Organism: Xenopus tropicalis
Source: Gene Ontology annotations
Aspect: biological process
Evidence codes: IEA electronic annotation

Genes annotated directly (1):
- rad50 (RAD50 homolog, double strand break repair protein): acts upstream of or within, IEA

GO term: DNA strand resection involved in replication fork processing
The 5' to 3' exonucleolytic resection of DNA at the site of a stalled replication fork that contributes to replication fork processing.
Identifier: GO:0110025
Parent terms: is a DNA metabolic process; part of replication fork processing
